microRNA set: Meningitis escherichia coli
Species: Mus musculus
Database: miEAA, MNDR precursor

microRNAs (19):
- mmu-mir-106b
- mmu-mir-155
- mmu-mir-20a
- mmu-mir-362
- mmu-mir-19a
- mmu-mir-18a
- mmu-mir-214
- mmu-mir-181a-1
- mmu-mir-152
- mmu-mir-15b
- mmu-mir-106a
- mmu-mir-16-1
- mmu-mir-146a
- mmu-mir-223
- mmu-mir-181c
- mmu-mir-93
- mmu-mir-322
- mmu-mir-203
- mmu-mir-17
